Category: Metabolism: 1CC: other
Species: Caenorhabditis elegans
Database: WormCat

Genes (3):
- mmaa-1 (Methylmalonic aciduria type A homolog, mitochondrial)
- msra-1 (peptide-methionine (S)-S-oxide reductase)
- nmat-1 (Nicotinamide-nucleotide adenylyltransferase)
